microRNA set: complement activation (GO:0006956)
Species: Homo sapiens
Database: miEAA, GO Annotations indirect mature

microRNAs (245):
hsa-miR-1-3p, hsa-miR-122-5p, hsa-miR-1227-3p, hsa-miR-1228-5p, hsa-miR-1237-5p, hsa-miR-1238-3p, hsa-miR-1245b-3p, hsa-miR-1247-3p, hsa-miR-127-5p, hsa-miR-1273h-5p, hsa-miR-1275, hsa-miR-1286, hsa-miR-1297, hsa-miR-1299, hsa-miR-1304-3p, hsa-miR-1306-5p, hsa-miR-1307-3p, hsa-miR-130b-5p, hsa-miR-142-3p, hsa-miR-146a-5p, hsa-miR-149-3p, hsa-miR-15a-5p, hsa-miR-15b-5p, hsa-miR-16-5p, hsa-miR-17-5p,
hsa-miR-181a-3p, hsa-miR-181a-5p, hsa-miR-1827, hsa-miR-18a-3p, hsa-miR-195-5p, hsa-miR-206, hsa-miR-21-5p, hsa-miR-2116-3p, hsa-miR-216a-5p, hsa-miR-216b-5p, hsa-miR-219b-3p, hsa-miR-2467-3p, hsa-miR-25-5p, hsa-miR-26a-5p, hsa-miR-26b-5p, hsa-miR-2861, hsa-miR-29a-5p, hsa-miR-302f, hsa-miR-3065-3p, hsa-miR-3074-5p, hsa-miR-30a-3p, hsa-miR-30b-3p, hsa-miR-30c-1-3p, hsa-miR-30c-2-3p, hsa-miR-30d-3p,
hsa-miR-30e-3p, hsa-miR-3116, hsa-miR-3120-5p, hsa-miR-3124-3p, hsa-miR-3127-3p, hsa-miR-3135b, hsa-miR-3152-3p, hsa-miR-3175, hsa-miR-3191-5p, hsa-miR-3192-5p, hsa-miR-3199, hsa-miR-3200-5p, hsa-miR-320e, hsa-miR-326, hsa-miR-329-3p, hsa-miR-330-5p, hsa-miR-335-5p, hsa-miR-338-3p, hsa-miR-3612, hsa-miR-362-3p, hsa-miR-3622a-3p, hsa-miR-3622b-3p, hsa-miR-3659, hsa-miR-365a-5p, hsa-miR-365b-5p,
hsa-miR-3664-5p, hsa-miR-3678-3p, hsa-miR-3689a-3p, hsa-miR-3689b-3p, hsa-miR-3689c, hsa-miR-3689d, hsa-miR-377-5p, hsa-miR-3928-5p, hsa-miR-3929, hsa-miR-424-5p, hsa-miR-425-5p, hsa-miR-4252, hsa-miR-4254, hsa-miR-4258, hsa-miR-4259, hsa-miR-4284, hsa-miR-4291, hsa-miR-4310, hsa-miR-4432, hsa-miR-4438, hsa-miR-4443, hsa-miR-4465, hsa-miR-4478, hsa-miR-4486, hsa-miR-4488,
hsa-miR-4505, hsa-miR-4522, hsa-miR-4530, hsa-miR-4537, hsa-miR-4539, hsa-miR-455-3p, hsa-miR-4635, hsa-miR-4638-5p, hsa-miR-4649-3p, hsa-miR-4649-5p, hsa-miR-4661-3p, hsa-miR-4665-5p, hsa-miR-4697-5p, hsa-miR-4706, hsa-miR-4722-5p, hsa-miR-4725-5p, hsa-miR-4728-5p, hsa-miR-4731-5p, hsa-miR-4749-5p, hsa-miR-4753-3p, hsa-miR-4762-3p, hsa-miR-4768-3p, hsa-miR-4768-5p, hsa-miR-4772-3p, hsa-miR-4781-5p,
hsa-miR-4793-3p, hsa-miR-483-3p, hsa-miR-485-5p, hsa-miR-493-5p, hsa-miR-497-5p, hsa-miR-5001-3p, hsa-miR-5007-3p, hsa-miR-500b-3p, hsa-miR-504-3p, hsa-miR-513c-5p, hsa-miR-514a-5p, hsa-miR-514b-5p, hsa-miR-5186, hsa-miR-518c-5p, hsa-miR-5193, hsa-miR-5196-3p, hsa-miR-520a-5p, hsa-miR-525-5p, hsa-miR-550b-2-5p, hsa-miR-552-3p, hsa-miR-5571-5p, hsa-miR-5582-5p, hsa-miR-5585-3p, hsa-miR-5586-3p, hsa-miR-562,
hsa-miR-5690, hsa-miR-5697, hsa-miR-5698, hsa-miR-571, hsa-miR-576-5p, hsa-miR-5787, hsa-miR-587, hsa-miR-589-3p, hsa-miR-593-3p, hsa-miR-6086, hsa-miR-6128, hsa-miR-613, hsa-miR-6134, hsa-miR-6499-3p, hsa-miR-650, hsa-miR-6504-3p, hsa-miR-6511a-3p, hsa-miR-6511b-3p, hsa-miR-6512-3p, hsa-miR-6516-5p, hsa-miR-658, hsa-miR-660-3p, hsa-miR-661, hsa-miR-665, hsa-miR-670-3p,
hsa-miR-6720-5p, hsa-miR-6722-5p, hsa-miR-6729-5p, hsa-miR-6731-5p, hsa-miR-6741-3p, hsa-miR-6751-5p, hsa-miR-6756-3p, hsa-miR-6764-3p, hsa-miR-6765-3p, hsa-miR-6777-3p, hsa-miR-6777-5p, hsa-miR-6779-5p, hsa-miR-6780a-5p, hsa-miR-6785-5p, hsa-miR-6787-3p, hsa-miR-6788-5p, hsa-miR-6799-5p, hsa-miR-6800-5p, hsa-miR-6803-5p, hsa-miR-6806-3p, hsa-miR-6808-5p, hsa-miR-6809-3p, hsa-miR-6817-3p, hsa-miR-6818-3p, hsa-miR-6819-3p,
hsa-miR-6824-3p, hsa-miR-6833-3p, hsa-miR-6838-5p, hsa-miR-6846-5p, hsa-miR-6848-5p, hsa-miR-6849-3p, hsa-miR-6851-5p, hsa-miR-6865-3p, hsa-miR-6871-3p, hsa-miR-6873-3p, hsa-miR-6877-3p, hsa-miR-6880-5p, hsa-miR-6883-5p, hsa-miR-6884-5p, hsa-miR-6888-3p, hsa-miR-6889-3p, hsa-miR-6889-5p, hsa-miR-6890-3p, hsa-miR-6893-5p, hsa-miR-6895-3p, hsa-miR-7106-5p, hsa-miR-7109-5p, hsa-miR-7110-3p, hsa-miR-7151-3p, hsa-miR-7151-5p,
hsa-miR-7152-5p, hsa-miR-7157-5p, hsa-miR-7160-5p, hsa-miR-7162-3p, hsa-miR-766-3p, hsa-miR-7703, hsa-miR-7843-3p, hsa-miR-7847-3p, hsa-miR-7855-5p, hsa-miR-8052, hsa-miR-8085, hsa-miR-8485, hsa-miR-873-5p, hsa-miR-875-3p, hsa-miR-887-5p, hsa-miR-890, hsa-miR-922, hsa-miR-939-3p, hsa-miR-940, hsa-miR-98-5p
